# ZNF382 (zinc finger protein 382)

Organism: Homo sapiens
Source: ChEA3 tissue library, fibroblast
Content: genes co-expressed with the factor in samples of this tissue

Co-expressed genes (300):
LAIR1, ADGRF1, TMEM130, RAB29, KCNJ5, NUGGC, KCNV1, TSPAN10, ZNF556, SPIB, TCF23, SLC28A2, E2F3P2, CHRNB4, TEDDM1, ZNF835, INMT, EXD1, TRIM73, SLC24A4, ADIPOQ, CHAF1B, DNAL1, ANKUB1, EFCAB12,
CTCFL, TMEM266, GTF2IRD2, ZNF383, ANKRD30B, NCKAP1L, MDM4, MRPS17P1, TVP23A, TMEM120B, TUBD1, ADGRD2, ANKRD62, SPN, AC111200.2, CCDC163, CATSPERG, ELAPOR1, NOS1, DAND5, MSI2, RPS6KA5, RP13-585F24.1, MYO3B, ACOXL,
NPHP1, ZFR2, GSTO2, PROX2, SLC15A1, CCL16, SLC1A6, XKR5, PSPN, RP11-566K19.12, YWHAQP5, SULT1C2, CLEC7A, SCAND2P, ZNF8, TAF8, LRRC36, RORB, GPR137C, GIPR, HLA-DQB1, TM4SF19, DACT3, RPL21P104, CA5A,
HEMK1, SIGLEC15, ZNF587, FRRS1L, PIGL, DDX25, C5AR2, SLC16A10, GABPB2, PLA2G4D, SLC22A9, TTI2, ZNF500, MARCKSL1P2, HINFP, IKZF3, SPIN2A, LASP1NB, PEX26, NMNAT1, RP11-346I3.2, KLRD1, CCDC24, ODAD1, SMARCE1P2,
PCDHGB8P, ZNF3, ZNF674, ST8SIA1, MOBP, ZNF154, AL354828.1, FAM221A, DRC8, BORCS8, ZSCAN5A, RP11-82H13.2, ATG16L2, ZBTB25, RP11-69M1.4, RP11-288G3.3, ABHD1, OR51E2, TATDN3, ZMYND8, GAPDHP47, SHF, MCF2L2, ZNF793, MTND4P6,
CDC20B, PROM2, NPFFR1, HAMP, ZNF713, TLCD2, ZNF781, MYLK3, CCDC88B, RNFT2, PRRG4, CCL28, CIITA, ZNF765, INPP5B, RP3-522P13.1, INTS10, ARID1B, INAVA, C20orf144, RP11-586D19.1, ZNF891, ARGFXP1, ICA1L, PTCHD1,
ACSF2, RP13-198D9.4, H4C1, MKRN9P, CD6, ZNF665, NOX5, AC098614.2, ZNF844, POLR2I, SLC29A4, DOCK8, ATP1A4, GP2, LILRA5, SCN11A, ASTN2, CCDC27, HSPD1P2, TLCD3B, SCLY, KCTD19, H2BC3, ZNF843, Z97634.3,
ZNF506, GPR4, CEP170P1, TERB1, SARDH, XYLT2, PCDHA4, RP11-229P13.2, IGSF6, RASGRP3, DDX19A, KCNRG, KIF6, RP11-307A17.2, SIGLEC14, CFAP68, SPATA31C1, CD209, RP11-26H16.1, RP11-267J23.1, PCDH11Y, FLG2, RP11-333E13.4, ASPA, KCNK3,
C4orf36, OPRD1, LGR6, CPT2, SLC11A1, RTCA, DNAH7, HRH4, U91328.2, ODAPH, BCAS1, FBXO48, STMND1, RP11-551L14.4, RP11-570L14.1, MATCAP2, SPATA6L, MAP4K1, KIR3DX1, CTD-2369P2.10, KRTAP5-4, ISCA1, RPL30P11, POU2AF1, ZC3H12D,
NIBAN3, H4C13, KIN, SDS, ASRGL1, AKIP1, OPRK1, SPACA6, C2orf81, LNX2, TSLIG3C, OR7D2, FRMD1, VTI1A, AC073551.1, ZNF785, CCDC142, PRND, CNKSR3, RPLP0P2, NOTCH4, FCAR, ALDH8A1, HSPD1P1, WDR31,
NKAP, ZNF562, ONECUT3, SLC19A3, AKAP5, SULT2A1, POLR2J3, ACKR2, FAM227A, BRIX1, SFT2D3, C5AR1, PGPEP1, TXK, MPV17L, SLFN12L, H4C16, TMEM192, H4C15, MANSC1, ZNF321P, SLC5A5, AMT, TVP23C, VENTX,
CFAP97D1, KCNB1, SLC25A16, ANKLE1, MEFV, ING1, H2AC12, CACNG8, ZNF623, CDHR3, GPR82, GREB1, ATP5PD, ZFP14, CFAP92, XPNPEP3, KIAA0586, CTC-454I21.3, S1PR3, RP11-819M15.2, G6PC1, TOGARAM2, ASB18, OSBPL10, SH2D3A
